Disease: epithelial basement membrane dystrophy
Species: Homo sapiens
Database: Alliance of Genome Resources disease annotations
Description: An epithelial and subepithelial dystrophy that is characterized by sheet-like areas of basement membrane originating from the basal epithelial cells of the corneal epithelium and extending superficially into the epithelium.
Identifier: DOID:0060447
Synonyms: anterior basement membrane corneal dystrophy; Cogan corneal dystrophy; corneal dystrophy, Cogan type; Corneal Dystrophy, Map-Dot-Fingerprint Type; EBMD; map-dot-fingerprint dystrophy of cornea
Parent terms: is a autosomal dominant disease; is a Cogan syndrome; is a epithelial and subepithelial dystrophy
Evidence codes: IAGP association of genotype and phenotype

Associated genes (1):
- TGFBI (transforming growth factor beta induced): implicated, IAGP
